Set: Epidermal Stem cell:Skin
Species: Homo sapiens
Database: Enrichr library CellMarker Augmented 2021
Set type: marker genes of a cell type
Resource: http://biocc.hrbmu.edu.cn/CellMarker/

Genes (13):
CD200, KRT14, TNC, CD34, NES, SMCP, ITGB1, TP63, FZD3, FZD2, ITGA6, YAP1, FZD7
